Compound: Mibefradil dihydrochloride
Species: Homo sapiens
Database: DSigDB
Evidence: ChEMBL activity

Targets (2):
- HTT (huntingtin): Potency 7943.3 nM
- NPSR1 (neuropeptide S receptor 1): Potency 10000.0 nM
